GO term: inositol-1,4,5-trisphosphate 3-kinase activity
Species: Canis lupus familiaris
Database: Gene Ontology annotations
Description: Catalysis of the reaction: 1D-myo-inositol 1,4,5-trisphosphate + ATP = 1D-myo-inositol 1,3,4,5-tetrakisphosphate + ADP + H+.
Identifier: GO:0008440
Parent terms: is a inositol trisphosphate kinase activity
Aspect: molecular function
Evidence codes: IBA biological aspect of ancestor; IEA electronic annotation

Genes annotated directly (4):
- IPMK (inositol polyphosphate multikinase): enables, IBA; IEA
- ITPKA (inositol-trisphosphate 3-kinase A): enables, IEA
- ITPKB (inositol-trisphosphate 3-kinase B): enables, IEA
- ITPKC (inositol-trisphosphate 3-kinase C): enables, IEA
